# Infectious myocarditis

Organism: Homo sapiens
Source: Enrichr library Rare Diseases AutoRIF ARCHS4 Predictions
Set type: genes associated with a disease
Resource: https://amp.pharm.mssm.edu/geneshot/

Genes (200):
LGALS9, SOCS1, C3AR1, ABCD1, TLR2, VASP, GRN, EHD1, NCF1C, CXCL16, CD274, ISG20, GPR84, PARP12, MGAT1, SPSB1, CMPK2, ARHGAP27, MYO1G, DRAM1, PILRA, STAT6, IRAK2, LILRB4, EFHD2,
RIPK1, AMPD3, TMBIM1, C5AR1, NFKB2, SOD2, SIGLEC9, OAS1, TICAM1, OAS2, LCP2, TNFRSF14, AQP9, CD40, THEMIS2, RNF19B, RELB, AP5B1, TYMP, OASL, ADGRE2, IL1B, UNC93B1, METRNL, RHOG,
NOD2, IL10RA, SIGLEC1, SPHK1, ITGAX, RAPGEF1, HLA-E, MVP, PRKCD, SQOR, NFKB1, IER3, CD68, PSAP, SLC43A2, MAN2B1, IFIT2, SOCS3, TNFRSF1A, MAP2K3, PARP10, TNF, LYN, RIN3, MMP19,
SECTM1, HCK, NCF2, LILRB3, PML, EMILIN2, FCER1G, MOB3C, HELZ2, IL1RN, MX2, IFI30, CHMP4B, IRF1, LACTB, IFNGR2, CD4, LRP10, PLEKHO1, ADORA2A, TNFAIP2, FOSL2, PTPN1, PLAUR, CYTH4,
CEBPB, CTSS, IFIH1, PIK3R5, LAMP1, NIPAL4, TLR8, OSCAR, LILRA6, ARAP1, STK40, LILRB1, EHBP1L1, IL27, CCR1, APOBR, RPS6KA1, PFKFB3, MYD88, N4BP1, MYO9B, SLC2A6, ACOD1, IFIT3, CYBA,
TRAF1, SLAMF7, SBNO2, GPSM3, HLA-A, AOAH, GRAMD1A, BCL3, ZNFX1, GPR132, NPL, TAP1, CYTH1, LILRB2, NADK, LAPTM5, MAPKAPK2, ZC3H12A, GRINA, TOM1, SIRPA, TRIM25, IL15RA, TMEM127, IL4R,
GMIP, PLEKHO2, DHX58, SMAP2, GBP2, CASP5, FMNL1, CCRL2, NFKBIE, CTSZ, ARRB2, CD163, PPP1R18, RAB7B, GNAI2, TYROBP, OGFR, PIM3, LITAF, IRF7, TGFB1, ELL, TCIRG1, CXCL3, VAV1,
FCGRT, TNIP1, TNFRSF1B, ANXA11, LAP3, IRF5, CCR5, HCLS1, SPI1, NINJ1, RAB35, RASSF5, NCF1, TRIP10, SLC15A3, ICAM1, STX11, PIK3AP1, ELF4, SRC, STXBP2, ADAM8, MSC, PTGS2, ACSL1
